# protein methyltransferase activity (GO:0008276)

Organism: Drosophila melanogaster
Source: FlyEnrichr library GO Molecular Function 2018
Set type: genes annotated to a Gene Ontology molecular function

Genes (20):
- Art1 (Arginine methyltransferase 1)
- Art4 (Arginine methyltransferase 4)
- Art7 (Arginine methyltransferase 7)
- ash1 (absent, small, or homeotic discs 1)
- Caf1-55 (Chromatin assembly factor 1, p55 subunit)
- CG10584 (uncharacterized protein)
- CG11474 (uncharacterized protein)
- CG11475 (uncharacterized protein)
- CG2921 (uncharacterized protein)
- CG4161 (uncharacterized protein)
- CG5013 (uncharacterized protein)
- CG7889 (uncharacterized protein)
- csul (capsuleen)
- E(z) (Enhancer of zeste)
- esc (extra sexcombs)
- escl (escl)
- NSD (Nuclear receptor binding SET domain protein)
- Ntmt (N-terminal methyltransferase)
- Su(var)3-9 (Suppressor of variegation 3-9)
- Su(z)12 (Su(z)12)
